Organism: Danio rerio
Source: ZFIN single-gene phenotypes, by affected structure or process
Aspect: biological process

Genes whose perturbation gives this phenotype (12):
- tbx2b (T-box transcription factor 2b): (disrupted) twu26Tg + MO4-tbx2b ZDB-PUB-110502-3
- dchs1b (dachsous cadherin-related 1b): (disrupted) AB/TU + MO1-dchs1b ZDB-PUB-150811-1
- thsd7aa (thrombospondin, type I, domain containing 7Aa): (process quality) AB + MO1-thsd7aa ZDB-PUB-160804-9
- itpr1b (inositol 1,4,5-trisphosphate receptor, type 1b): (disrupted) AB/TL + MO1-itpr1b ZDB-PUB-200830-4; (disrupted) AB/TL + MO2-itpr1b ZDB-PUB-200830-4
- plcb2 (phospholipase C, beta 2): (disrupted) AB/TL + MO2-plcb2 ZDB-PUB-200830-4; (disrupted) AB/TL + MO1-plcb2 ZDB-PUB-200830-4
- klf2a (KLF transcription factor 2a): (disrupted) WT + MO4-klf2a ZDB-PUB-101027-51; (disrupted) WT + MO3-klf2a ZDB-PUB-101027-51
- tmsb4x (thymosin beta 4 X-linked): (process quality) WT + MO1-tmsb4x ZDB-PUB-140513-144
- foxn4 (forkhead box N4): (disrupted) WT + MO2-foxn4 ZDB-PUB-160628-12
- tbx2a (T-box transcription factor 2a): (disrupted) twu26Tg + MO2-tbx2a ZDB-PUB-110502-3
- adcy2a (adenylate cyclase 2a): (disrupted) AB/TL + MO1-adcy2a ZDB-PUB-200830-4; (disrupted) AB/TL + MO2-adcy2a ZDB-PUB-200830-4
- wtip (WT1 interacting protein): (decreased process quality) AB + MO2-wtip ZDB-PUB-160804-11
- crip2 (cysteine rich protein 2): (disrupted) twu34Tg + MO3-crip2 ZDB-PUB-140516-12

Further genes annotated to more specific terms (7):
itga5, itgb1b, pkd2, pou6f1, smarce1, tln1, trpv4

Phenotype: atrioventricular canal development
The progression of the atrioventricular canal over time, from its formation to the mature structure. The atrioventricular canal is the part of the heart connecting the atrium to the cardiac ventricle.
Identifier: GO:0036302
Parent terms: is a animal gross anatomical part developmental process; part of heart development
Child terms with annotated genes: atrioventricular canal morphogenesis (7)
